Organism: Homo sapiens
Source: Alliance of Genome Resources disease annotations
Evidence codes: IAGP association of genotype and phenotype

Associated genes (1):
- NSF (N-ethylmaleimide sensitive factor, vesicle fusing ATPase): implicated, IAGP

Disease: developmental and epileptic encephalopathy 96
A developmental and epileptic encephalopathy characterized by onset of seizures in the first days or weeks of life that has material basis in heterozygous mutation in the NSF gene on chromosome 17q21.
Identifier: DOID:0070377
Synonyms: DEE96
Parent terms: is a autosomal dominant disease; is a developmental and epileptic encephalopathy
